Organism: Mus musculus
Source: Gene Ontology annotations
Aspect: biological process
Further genes annotated only to more specific terms: 534
Evidence codes: IBA biological aspect of ancestor; IDA direct assay; IEA electronic annotation; IGI genetic interaction; IMP mutant phenotype; ISO sequence orthology; ISS sequence or structural similarity

Genes annotated directly (40):
- Sfrp2 (secreted frizzled-related protein 2): involved in, IDA (occurs in dopaminergic neuron) PMID:22290867
- Grid2 (glutamate receptor, ionotropic, delta 2): acts upstream of or within, IMP (regulates neuron projection development) PMID:7891151
- Sfrp1 (secreted frizzled-related protein 1): involved in, IDA (occurs in dopaminergic neuron) PMID:22290867
- Brsk1 (BR serine/threonine kinase 1): involved in, IGI with Brsk2 (occurs in hippocampal neuron) PMID:18268107
- Smn1 (survival motor neuron 1): acts upstream of or within, IGI with Chodl PMID:24067532
- Snap25 (synaptosomal-associated protein 25): involved in, IGI with UniProtKB:Q03343 PMID:21986494; ISO
- Tbr1 (T-box brain transcription factor 1): acts upstream of or within, IMP PMID:20615956 | involved in, IBA
- Gsk3a (glycogen synthase kinase 3 alpha): involved in, IBA
- Gsk3b (glycogen synthase kinase 3 beta): acts upstream of or within, IGI with Dpysl2 PMID:24227739 | involved in, IBA
- Mark1 (MAP/microtubule affinity regulating kinase 1): involved in, IMP PMID:18492799
- Rhoa (ras homolog family member A): acts upstream of or within, IDA PMID:21976490
- Brsk2 (BR serine/threonine kinase 2): involved in, IGI with Brsk1 (occurs in hippocampal neuron) PMID:18268107
- Il1rapl1 (interleukin 1 receptor accessory protein-like 1): involved in, ISS; ISO
- Slc39a12 (solute carrier family 39 (zinc transporter), member 12): acts upstream of or within, IMP PMID:23716681
- Ccdc88a (coiled coil domain containing 88A): involved in, IDA PMID:19778506
- Camk1d (calcium/calmodulin-dependent protein kinase ID): involved in, IBA
- Zfp365 (zinc finger protein 365): involved in, IBA
- Gata3 (GATA binding protein 3): acts upstream of or within, IMP (regulates neuron projection development) PMID:23426694
- Mboat1 (membrane bound O-acyltransferase domain containing 1): involved in, IMP PMID:27048541
- Pten (phosphatase and tensin homolog): involved in, IMP PMID:19778506
- Ndel1 (nudE neurodevelopment protein 1 like 1): involved in, IMP PMID:17825401; IBA; ISO
- Ntng1 (netrin G1): involved in, IMP PMID:31692205
- Ulk4 (unc-51-like kinase 4): acts upstream of or within, ISO
- Ptprf (protein tyrosine phosphatase receptor type F): acts upstream of or within, IMP PMID:21976490 | involved in, IEA
- Ncs1 (neuronal calcium sensor 1): involved in, ISS; ISO
- Arf6 (ARF GTPase 6): acts upstream of or within, IMP PMID:27330119 | involved in, IEA
- Akt1 (Akt serine/threonine kinase 1): acts upstream of or within, IDA PMID:21976490 | involved in, IDA PMID:19778506
- Chodl (chondrolectin): acts upstream of or within, IGI with Smn1 PMID:24067532
- Nrcam (neuronal cell adhesion molecule): acts upstream of or within, IMP PMID:16701205
- Disc1 (disrupted in schizophrenia 1): involved in, IMP PMID:17825401; IMP PMID:19778506; ISO; IEA
- Frmd7 (FERM domain containing 7): involved in, IMP PMID:19892780; IBA
- Acap3 (ArfGAP with coiled-coil, ankyrin repeat and PH domains 3): acts upstream of or within, IMP PMID:27330119
- Psen1 (presenilin 1): involved in, ISS; IEA; ISO
- Ntng2 (netrin G2): involved in, IMP PMID:31692205
- Zfp804a (zinc finger protein 804A): involved in, IEA; ISO
- Dpysl2 (dihydropyrimidinase-like 2): acts upstream of or within, IGI with Gsk3b PMID:24227739
- Ctnna2 (catenin alpha 2): involved in, ISS; IEA; ISO
- Kif26a (kinesin family member 26A): involved in, IBA; IEA; ISO
- Camk2g (calcium/calmodulin-dependent protein kinase II gamma): involved in, IMP PMID:30184290; IBA; ISO
- Fbxo7 (F-box protein 7): involved in, IEA; ISO

Genes annotated directly: involved in, ISO (4):
- Klk6 (kallikrein related-peptidase 6)
- L1cam (L1 cell adhesion molecule)
- Pak3 (p21 (RAC1) activated kinase 3)
- Pax6 (paired box 6)

Genes annotated directly: involved in, IEA (5):
- Ptprd (protein tyrosine phosphatase receptor type D)
- Plxnb2 (plexin B2)
- Rapgef2 (Rap guanine nucleotide exchange factor (GEF) 2)
- Ntrk2 (neurotrophic tyrosine kinase, receptor, type 2)
- Ptprs (protein tyrosine phosphatase receptor type S)

GO term: regulation of neuron projection development
Any process that modulates the rate, frequency or extent of neuron projection development. Neuron projection development is the process whose specific outcome is the progression of a neuron projection over time, from its formation to the mature structure. A neuron projection is any process extending from a neural cell, such as axons or dendrites (collectively called neurites).
Identifier: GO:0010975
Parent terms: is a regulation of plasma membrane bounded cell projection organization
Regulates: regulates neuron projection development
Child terms with annotated genes: positive regulation of neuron projection development (240); negative regulation of neuron projection development (165); regulation of axonogenesis (176); regulation of dendrite development (154); regulation of dendritic spine morphogenesis (69); regulation of neuron projection regeneration (45); regulation of axon guidance (12)
